GO term: leukocyte mediated cytotoxicity
Species: Danio rerio
Database: Gene Ontology annotations
Description: The directed killing of a target cell by a leukocyte.
Identifier: GO:0001909
Synonyms: immune cell mediated cell death; immune cell mediated cell killing; immune cell mediated cytotoxicity; leucocyte mediated cytotoxicity
Parent terms: is a cell killing; is a leukocyte mediated immunity
Child terms with annotated genes: T cell mediated cytotoxicity (2); neutrophil mediated cytotoxicity (1); microglial cell mediated cytotoxicity (1)
Aspect: biological process
Evidence codes: IEA electronic annotation

Genes annotated directly: involved in, IEA (6):
- prf1.3 (perforin 1.3)
- prf1.1 (perforin 1.1)
- prf1.7 (perforin 1.7)
- prf1.8 (perforin 1.8)
- prf1.5 (perforin 1.5)
- prf1.9 (perforin 1.9)

Further genes annotated to more specific terms (2):
- npc1 (Niemann-Pick disease, type C1)
- gbp4 (guanylate binding protein 4)
